negative regulation of signaling
Homo sapiens, Gene Ontology annotations

Any process that stops, prevents, or reduces the frequency, rate or extent of a signaling process.

Identifier: GO:0023057
Parent terms: is a regulation of signaling; is a negative regulation of biological process
Regulates: negatively regulates signaling
Child terms with annotated genes: negative regulation of receptor recycling (5); negative regulation of signal transduction (1390); negative regulation of hormone secretion (59); negative regulation of synaptic transmission (44); negative regulation of Wnt protein secretion (1); negative regulation of retrograde trans-synaptic signaling by neuropeptide (1)
Aspect: biological process
Further genes annotated only to more specific terms: 1473
Evidence codes: IEA electronic annotation; ISS sequence or structural similarity

Genes annotated directly (4):
- INHA (inhibin subunit alpha): involved in, IEA
- PPP3CA (protein phosphatase 3 catalytic subunit alpha): involved in, ISS
- PPP3CB (protein phosphatase 3 catalytic subunit beta): involved in, ISS; IEA
- PTEN (phosphatase and tensin homolog): involved in, IEA
